GO term: articular cartilage development
Species: Homo sapiens
Database: Gene Ontology annotations
Description: The process whose specific outcome is the progression of articular cartilage over time, from its formation to the mature structure.
Identifier: GO:0061975
Synonyms: articular cartilage of joint development
Parent terms: is a cartilage development
Aspect: biological process
Evidence codes: IBA biological aspect of ancestor

Genes annotated directly (3):
- EPYC (epiphycan): involved in, IBA
- OGN (osteoglycin): involved in, IBA
- OPTC (opticin): involved in, IBA
